# hsa-miR-15a-5p (part 2 of 4)

Organism: Homo sapiens
Source: DIANA-TarBase v9

Targets supported by HITS-CLIP, continued:
GOLGA8A, PLD5P1, PPM1L, ABCG4, ZBTB26, DDX60L, RBM8A, SULT4A1, CYB5B, UNC50, GOLM1, SYN3, SEC62, MAGT1, AUH, NADK2, UBL7, ERGIC2, LRRC4, GPHRB, NPPA, DLGAP1, RPS25, NBL1, APIP,
SUPT4H1, KDF1, RAB39B, TMEM39A, SERTAD4, PPFIA4, FXR1, PTPRO, PAX8, CHST10, ST6GALNAC5, EEF2KMT, TYSND1, TAMM41, ADGRB3, NTM, GHDC, ENSG00000173867, PTPN13, EFNA5, ZNF559-ZNF177, MAF1, APPBP2, ODAD4, RAB9B,
MED23, ADGRB1, FBXO38, P2RX5-TAX1BP3, CEP97, BANP, NPIPA8, JAM2, RAPGEFL1, BTN2A2, ALAD, ANKRD26, ZNF14, PIGBOS1, DYNC1I1, EIF4E2, THAP12, PCDHGA7, CMYA5, THPO, DDX49, ATF6B, MEIS2, H2BC18, FHDC1,
TM2D3, ADAMTSL2, TLCD4, RDX, ATXN7L2, MUC5AC, DNAJA4, ENSG00000266302, TARS1, BID, VAMP1, ATP6V1G2-DDX39B, COG4, GRIA4, KCNK2, HNF4A, ACOT7, RABGEF1, KRT1, RNASEK, NUP155, IPO13, NDUFA10, RRP15, GLRA2,
CDIP1, LDLRAD4, CHST14, ADGRG6, NIBAN1, FZD7, FOXA2, TRIM2, DNM1, HIVEP3, KDM6A, POSTN, SUMF1, ANAPC4, TSLIG3C, CCDC170, MRAS, COL6A3, MED8, GPR34, FBXO36, MAST2, SFXN5, KCNK9, C4orf46,
MARCHF8, SLC35E3, LMLN, MTUS2, LGALS8, ACTR3B, IARS1, MAPK10, PARPBP, MESP1, LOC128031836, NAXE, GPRIN1, ATPAF1, ENSG00000285645, MOBP, ENSG00000255508, HOMEZ, LPIN2, PCDHB5, MMP2, MAP6, CEP104, RASSF4, KIAA0040,
OSBPL9, RIBC2, VPS45, TRA2B, SPIDR, GCNT2, EARS2, SFRP2, ENSG00000273259, FCGBP, AARSD1, SYNPO2L, SHMT1, EAPP, NRXN1, STAG3, MTMR10, DEPTOR, MFSD8, PAQR4, PRXL2B, ENHO, TCEAL4, MVP, CSMD3,
IRF6, FKBP2, NIFK, NRIP2, TAS2R4, VPS50, SHC2, PHLDB3, SLC25A41, BTG1, BARX1, LANCL2, ERCC6L2, LASP1NB, ENSG00000290318, STRBP, MXI1, OPRD1, NWD2, CELF4, WDR74, SMARCD3, NDRG2, MGME1, LRRC49,
USP51, USH1C, MAOA, TLE1, SLC46A1, HNRNPUL2-BSCL2, SSBP2, ASL, TOR1A, TBC1D7, PTPN11, CABYR, PTPRZ1, PSMC6, TXNRD3, PEG3, ACTR8, GALK2, TNS4, MIMS2, UBQLN2, FBXO46, ARMCX1, COL17A1, CEP135,
DTX4, C1QTNF4, PSTPIP1, ADCK1, PEPD, GABBR1, SLC39A11, RNF216, TCOF1, GPR26, BCLAF1, ZMYM1, OLFML1, MMP1, FLRT2, MTA2, STIMATE, TMEM120A, ANGEL1, SELENOO, CTBP2, CTRC, FBXO44, PRDM12, UBE2J2,
STYK1, LCLAT1, CNTN6, GNA14, SEMA3G, GPC5, GABRG3, MICOS10-NBL1, PTGES3L-AARSD1, MRPL22, USP33, ZFYVE27, SPHKAP, TECPR1, NEDD4, PALS2, RFTN2, CCBE1, PRICKLE1, MNMIP1, ASAP1, GLS2, ZNF260, KAT2B, PPP1R12B,
BORCS7-ASMT, EPB41L3, DNAJB9, CMTR1, TMEM169, FANCL, ZNF341, VAMP2, GPC3, UNC45A, PTPN1, H2AJ, ANKRD10, TIPIN, ETNK2, TSHR, TRAPPC13, HCN3, SELENOK, ZC3H11B, CIRBP, EPS8L1, ICE2, CDH11, HTR2A,
H2BC26, SIDT2, PCDHA7, ENTREP1, HNRNPK, TSNAX, AKAP5, COQ6, BMAL2, LSM8, ZNF70, PRPSAP2, KIF4B, CWC22, PCDHA3, AMER2, TLR7, MMP25, C1GALT1, DHRS4, DNAH1, TRMT5, TRAPPC10, MOSMO, SGIP1,
COPS8, AGPS, ST7L, EIF2S3B, SLC25A24, DQX1, POLN, RPL35A, SPEF2, KBTBD11-OT1, GSDME, B2M, KCND1, TRH, SLFN12L, SLC40A1, HINT3, VPS39, JAKMIP3, SPIRE2, PCDHB13, PDCL3, CHST2, ABAT, STX18,
B3GNT8, APOOL, ZNF598, CHID1, IRF7, CSMD1, GRHL2, C1orf56, CCDC25, CDK8, ENSG00000254553, EXOC6B, WWC3, SBK1, ANO6, KLHL22, BEGAIN, ESCO1, BORA, LRSAM1, UBOX5, THAP1, SPDEF, SDHB, SDHAF4,
LOXL3, LSM14B, GLB1L, PRDM6, CFAP418, DDX19B, DHX35, EPB41L2, MYCN, MYEF2, NAGA, PTGDR2, TMPRSS9, COQ8A, ZNF284, DSCC1, SYT17, AC005726.1, FGFR3, TNFRSF1B, PHYHIP, SLC12A6, CPEB1, FAM20A, JMJD6,
DENND2A, CCDC171, TOX4, ABCC4, SCN4B, PML, MAP3K20, MED15, G2E3, CCSER2, ZNF580, CCDC107, KCNK12, AAAS, CCDC120, EPHA6, PCSK1, ANKRD34A, POMC, CKLF, FOXO3B, ZC3H14, CERS1, TRIM49B, TDRD7,
SORCS3, TMEM240, RELL1, HACD2, ZNF26, TIPE1, KLF9, SELENOM, SLC30A5, NFKBIE, HIKESHI, SLC24A3, CINP, ID4, MARCHF2, TMEM38A, ELN, RPL31, GPX4, STXBP1, ENSG00000276418, ENSG00000284776, CKMT1B, ANKHD1, GPR143,
CA11, RCAN1, PLSCR3, CEP57L1, KLC4, ZNF467, ZNF10, ASAH1, BMP2, CCDC184, GAMT, WASL, SMIM22, ILF2, MORN4, ZC3H11A, TCF7L2, SIKE1, TRMT2B, RIN1, SCIN, PLPPR1, ZNHIT2, AHRR, TUBD1,
SIDT1, TOP3B, ELAVL3, KLHDC4, SOX11, FUZ, CNOT9, ZDHHC15, KLF6, STK16, ZNF430, PTPN21, ALKBH3, GORAB, NIPAL2, CNTLN, SERGEF, KYAT3, ABI3BP, EBPL, CYP46A1, ADA2, DEPDC5, SCRT1, GDAP1L1,
CD59, TBC1D14, CHURC1-FNTB, PDGFRA, ZNF483, GSG1L, ENSG00000269711, STAU2, GADD45G, TEX30, BBS4, PCDHA4, CXCL8, SLC6A17, UTRN, ATF7IP2, S100A1, ACBD7, ATP6AP2, ATP7A, RAB19, ENSG00000125695, CIAO3, TOMM40L, RPL21,
BEND3, LEPROT, SH3TC1, EPHX4, ANXA1, SCN8A, PSMA4, ENSG00000256500, PITPNM1, USP35, MLLT3, KCTD8, MYL4, ENSG00000248235, H1-1, ST6GALNAC3, ATXN10, COBLL1, DNAAF19, REEP1, IMP3, CD200, SLC39A12, TNS1, UNC79,
RRAD, DNAJB14, SEC22A, DEGS2, PDF, CEP126, WNT5A, ARGLU1, EPB41L4B, ACLY, CBLN4, SCYL2, AK6, H2BC11, COBL, COX11, MED12L, HEBP1, ENSG00000272921, ARPC5, ANKRD65, ENSG00000285253, WRAP53, CD84, LARGE1,
NKTR, TASL, ADGRD2, LAMA2, CALD1, CKMT1A, TMEM126B, FMN1, INAFM2, ARSD, PRKX, GUSB, NYAP2, OTOP3, FKBP14, YPEL2, DSCAML1, GLCCI1, MICU1, VANGL1, PLA2G4C, ZNF180, OPTN, POLE4, BZW2,
HS6ST2, SDC3, SYN1, ARID3B, GIMAP8, CASKIN1, CAPN5, NPHP4, ZNF280C, CDH5, CDIN1, MANSC1, MAP3K12, FASTKD1, PLEKHG2, HMCN1, EDNRA, ETFB, NAP1L1, BIK, REG1B, MIER1, GPAT2, CPSF1, MYO6,
LY86, CLSTN2, GUK1, CAMKV, INTS6, F2R, CGNL1, SVIL, ITPR2, PCDH20, MATCAP1, YEATS2, EFNA3, UBE3D, PPP2R5A, RPS3A, ENSG00000256646, IQGAP2, RIC3, CEPT1, RPUSD2, SOD1, RASSF2, MTHFD1, TSPAN1,
IL25, PRDM16, TPP2, ZFHX2, INA, UBLCP1, SPICE1, GNL1, ERICH1, THSD4, SLIT1, AJAP1, CCL14, POLR3G, CYP2R1, SRSF8, KMT5A, ITGB1BP1, DYM, RYR2, MRPL55, SBF2, ENOSF1, CYBRD1, SULF1,
MANEAL, WRN, RER1, QPCTL, RRAGB, CTNND2, ADAMTS15, TMEM98, SLC6A15, MSTO1, TCF7L1, PITPNB, ENOX2, GREB1, ABCD3, SRSF3, TOMM22, NCAM2, NR1H2, ERCC4, MKKS, CCNYL1, ST3GAL4, N4BP3, MMGT1,
MVK, HLA-DQA2, LIPA, CEP20, ZDHHC3, DSCAM, STARD4, CHI3L1, LNX1, NRTN, ABHD14A, NPC1L1, GPATCH1, TUBB4A, ADORA1, ANKRD6, FKBP8, GAP43, ENSG00000281883, IPMK, CPT1C, MYCBP, XKR4, HEATR5B, NRG2,
KNTC1, PBX2, SH3GLB2, HSPA14, OSER1, DLL4, HBA1, ZNF274, FAM187A, ATP6V0D1, USP7, DXO, MAPDA, DDX50, CORIN, FRK, SPN, JAK2, GABRB3, RAB11FIP3, NPHP3-ACAD11, RAC1, PRRT4, ENSG00000198211, ENSG00000290263,
APLP1, CBLN1, FBLN1, MPDZ, ETS1, RBM48, RXFP4, PSMA5, ENSG00000259900, KCNAB2, PCDHGB7, PSMG2, CTNNA2, ENSG00000285505, PLEKHA6, ATG4D, SCML1, HIBCH, TTC38, ENSG00000289700, KCNK7, NCALD, LEAP2, TMEM51, AOX1,
GATD1, SPON1, CUX2, KDELR1, POLA1, TTLL5, MAGED4, PGBD5, RIOK1, EPC2, ENSG00000284626, PTPRG, ORC3, SYP, PRIMA1, KLHL23, SIRT2, MFSD11, ARHGEF9, TMEM184A, OCA2, CD14, OLFM2, CFP, PTRHD1,
DNAH5, TACSTD2, SLC2A13, ST3GAL5, TFB1M, SUSD1, HDX, BBIP1, IRAK4, PLXNB3, PLCB1, ENSG00000284341, MTMR12, GAK, NCAPG, ALDH8A1, ENSG00000214265, ENSG00000256825, CATSPERT, FMN2, RAB40A, B3GALT1, USP8, ADH1B, SMPD2,
THEM4, CLCN6, PEX1, WNT7B, MFAP1, ENG, FCHSD2, KDM8, DTWD2, KREMEN1, PLEKHH3, CFAP20, TRAPPC2, TBX4, HES1, RFX5, POLM, LRRK2, PGM5, SARAF, THOP1, PLPP4, LGI1, AP5Z1, TBX20,
TBC1D22B, HCN1, MRPS26, RSRC1, H3-5, BANF1, KIAA0232, MIER2, CWF19L2, COG1, BOD1L1, CEP41, GAB1, CFAP157, DMXL1, CD37, POC1B-GALNT4, ENSG00000290230, AMZ2, WDR5B, PRELP, SLC25A4, CDC73, HARS1, STYXL1,
SOX6, TRIM9, RIT2, ATG10, CCL15-CCL14, ENSG00000285000, CABLES2, FAM13C, LOC128706666, JAKMIP1, AFG2A, PLEKHM3, TIPRL, EPB41L4A, CNTN1, TTC8, TRMT61B, TPD52L2, TPST2, ETS2, TMEM54, FAHD2B, SAP30L, CDH10, FTO,
USP30, ENSG00000284057, ATP6V1G1, UCKL1, ZNF780A, COX8A, LRP2, H2BC9, HMBS, DOP1B, HSPA12A, UNC13C, RGPD1, ZNF398, SPATA6, EFEMP1, RHBDL3, GRIA1, NTHL1, PLK2, ADAMTS9, SPATA33, CEP128, ZFYVE1, SPECC1,
ENSG00000285982, SAMD9, ABCA6, GLT8D2, ORC4, PIP4K2B, KLHDC2, PSMA6, SEC14L2, STYXL2, CSRP1, SEC63, DGCR6L, RASL10B, TMEM106C, TAF6, TIMCC, PHYHIPL, ACO1, CARF, TCF19, APOB, PDCD10, CREM, REPS1,
TGFB1I1, NFIL3, AFF1, STRN, RUNDC3B, KLHL4, GLI3, AP3S1, CACYBP, C1QC, PCDHGB6, TRPC3, SIRT1, GPR137B, MT1G, RAB6B, COL16A1, SENP1, COL7A1, HAT1, ZC4H2, PPP1R3C, TMEM256-PLSCR3, WDR83, ST8SIA5,
WNT3, ATXN7, KDM5D, SHISA3, IGLON5, EIF3D, PRMT6, ENSG00000228144, FIBP, DIPK1B, PCDHA8, CPSF3, GLDN, SH3D19, H3C4, BLM, ETV6, RAB11FIP4, INSYN2A, CEP43, GGT7, BMPER, SLC68A1, FBXO32, MITD1,
ADD2, PTDSS2, HACE1, DNAJB12, PTEN, SCARF2, ENSG00000243696, LY75-CD302, VWF, RNF223, ENSG00000272410, TWIST2, MYO1F, ACSM2B, PWWP2B, DHRS2, RHPN1, EVX1, KBTBD3, SKP1, HTRA3, RAB17, THAP2, PRRG2, CTHRC1,
PNOC, SELENOP, PELO, HYPK, H4C16, LOC127898563, PHACTR1, POLR2C, MAPKBP1, BICRA, ENSG00000284820, EEF2K, MAP6D1, MNS1, ZBTB25, GMCL1, TFF2, GLRX3, LMOD2, LMF1, R3HDM2, KIAA1549L, CCDC92, DCLRE1A, LRRC14,
DEPDC7, METTL5, GPR161, ENSG00000272617, CCL2, IFT27, ERCC3, NRBP2, SCAND1, CCDC85A, KCP, FZD3, TXNDC15, PRSS36, RAB40B, CTNNAL1, PNMA1, LOC122455342, CCNI, NVL, XAB2, LYSMD1, CENPQ, NXT2, CIAO2B,
ZNF2, CHRM5, PCDHGB5, HECW1, RNF145, GPRASP3, C11orf87, A1CF, NDP, MRPL42, KCNK1, MSRB2, CKLF-CMTM1, DLX2, TRABD2B, ZDHHC2, SLC22A17, SST, MOB1A, IZUMO3, RIN2, ENSG00000260729, POU3F3, NOL4, CHGB,
TMEM200C, SLC24A2, FAIM, POU3F2, CTSO, PDE7B, MAN2A1, SAMD14, SEC24B, REG3G, TAF1B, ABCG1, ADARB1, PSMB4, TSPAN15, GDPD5, ERI3, HAS1, CXXC4, RIOX1, RABGGTB, SEPTIN6, TTC9B, SNX2, ARL5A,
SMIM30, GABRA4, COL8A1, SLC35D4, CCDC61, RIMS2, AZI2, THAP7, VAT1L, CTXN1, MYH6, AMBP, KSR2, NBN, BLACAT1, CDKAL1, ARMC2, ADAM17, TMEM170B, ENSG00000258674, SGTB, ENSG00000288674, ARL13B, ERC2, IGFBP5,
MBLAC1, PHC2, ARL10, STX2, DUSP1, ZDHHC14, PRMT2, TRPM6, ENSG00000269242, PDLIM1, DTYMK, SRGAP3, ARPP21, NPEPL1, PAK1, BICDL1, CCDC71L, CPNE6, PGR, EIF4B, MAGI1, ANKRD36, TMEFF1, NEK8, DGKG,
B4GALT6, GTF2F1, ANKS1B, C1S, TMED7-TICAM2, NAALADL2, KAT14, CRTAC1, AURKA, NELFB, QDPR, LIX1L, H2AC13, VSTM2B, NDFIP1, CARNS1, SUV39H2, TM9SF1, TPGS1, FAM219A, MAP3K2, RNF20, ANGPT2, RENBP, MAMDC2,
SHISAL1, KIAA0408, LZTS1, IFT52, SMC4, MOCS1, ZBTB1, DLG2, VAMP4, ENSG00000285547, TENM4, ZKSCAN5, GCAT, ENSG00000289685, TMEM9, RBMXL1, MAN2B1, PLCH1, MTURN, ALDH1L2, PRKCG, PARVA, VDR, ARHGEF3, H2AC25,
CSGALNACT2, IFITM10, GJD3, HNRNPH2, ROBO4, GCFC2, SLITRK4, HSF1, CREB3L4, TUT7, NPC2, ENSG00000288699, ZC3H7A, RFTN1, CASTOR1, DNAI4, PPM1F, GOLPH3L, LNPK, AFMID, SLC6A14, TTC23, CABP1, SYT14, OCEL1,
SYTL5, ENSG00000258728, NELFE, FAXDC2, SV2B, VRK1, TIMP3, LRRC75B, ZNF792, IFT172, CTNNA3, TC2N, TLL2, SOBP, LRRTM3, F8A1, LYRM7, IQCK, BORCS8-MEF2B, NLK, LOC128071544, CHIC2, SPATA7, XKR7, KIF5C,
ARHGAP44, ENSG00000261915, SORT1, SLC34A1, EFNA4-EFNA3, ZNF407, NALCN, ARHGAP1, CLDN23, ACSBG1, ABI1, ABLIM3, ERO1A, PRRG4, TIRAP, SPTSSA, DZANK1, PIK3CG, ADSL, RIMBP2, ABTB1, RAP2B, KL, CCDC144A, CAPRIN2,
HECW2, ST6GAL1, TRIP13, UBXN4, TMEM273, NOS1AP, SH3BP5, NRK, ZSCAN12, CBLC, TRIM27, RNFT2, CABLES1, ZCCHC8, ALPP, ENSG00000244255, GALNT17, CAMK4, DPP4, ERP44, TAT, CPA1, EHF, PLAT, DNAJC14,
SRRM3, DDR2, FPGT-TNNI3K, TNNI1, TAF10, EEIG2, NAAA, GIMAP1-GIMAP5, DDX46, C11orf91, GCHFR, GDF1, EVL, CXCL16, SLC2A11, ENSG00000288550, KIRREL3, TMOD3, NFKBIB, BHLHE40, ARHGEF25, YPEL5, DHX38, EPOR, CAB39L,
ENOX1, ZNF141, TRANK1, PLEKHH2, POLGARF, PCDHGC3, ARMC8, PALB2, QPRT, FBXO16, NCOA1, IGSF9, GIMAP5, CCDC71, KDM3B, ATP2B3, B4GALT7, PLPPR3, MZF1, TMEM108, FAM181A, POF1B, PTP4A1, HNRNPA1L3, CD93,
INSIG2, CHST9, CLN8, MGMT, NPNT, GINM1, SGPL1, PCDH19, ETF1, UBA7, CCDC18, C1orf122, CXADR, ZNF668, SLC35E4, PKD1L1, CBR3, EPS8, CLEC14A, NOC3L, SRSF4, STOML1, ARX, CCNB1IP1, ITGA10,
DHRS3, ARB2A, ENSG00000268400, MERTK, OSMR, EAF1, CARD19, PTPRT, OR10D3, MMUT, DYNC2H1, RGMA, ME1, MGAT4A, IGSF9B, SETDB1, ACY1, R3HCC1L, ABHD13, ZFP64, ENSG00000267618, SEC14L4, PIGG, GOLGA6L9, PIGM,
GCOM1, PTGER3, PIANP, OPRM1, SLC66A3, MT1M, HNRNPAB, TOP2A, HMGN2, TCEA3, ANKMY2, KLHL3, DCN, INSYN1, TTR, HPS3, PGLS, PRRG1, ADAMTSL5, ZC3H18, ZNF789, CXXC1, VWA5B2, MTMR9, ENSG00000285837,
H2BC15, ADAMTSL3, ANAPC7, RPS26, PDXP, CHCHD2, RPL22L1, DEPDC1, DDHD1, IFI16, ARPC1B, SOX13, THNSL1, PPP4R3C, AIG1, XPO5, EPHA5, SP110, PTCHD1, ANKRD39, FOXD2, HMGN3, GPRC5B, DLGAP5, NOP16,
AGTPBP1, RHBDL2, RABEP2, TSEN2, RPSA, FAM13B, TMEM132B, STON1, CD40, HTR7, ENSG00000250264, TAF2, ALDH4A1, DCP1B, FEZ1, CIAO1, ZNF664, PYCR3, FBXO7, ARSA, CDK3, GTF2H2C, ZNRF1, FRAT2, JAZF1,
CAMK1D, ARHGEF1, DOCK9, SAMD9L, TUBGCP5, LDLRAP1, NEGR1, STK24, STX17, ANO3, MTCL3, CEP192, LIG3, LSS, FBLN5, CCHCR1, TIMM13, ABCB11, PRMT7, RGS9BP, CAB39, TMEM41B, RHOT1, CDH6, CNPY2,
KCTD3, ELAPOR2, FRMD5, BTG3, CLK1, PSMG3, CLK3, ZXDB, RPS6KA6, CDHR1, ENSG00000284773, C4B, ZEB2, SPOUT1, CHRAC1, ENSG00000259529, SLC7A11, GOLGA7B, PPP1CB, BCAN, IL20RB, NUDT18, CEL, TRAFD1, PI4K2A,
EML5, KIAA0586, NPDC1, IFIT2, OLIG2, PDE8A, RNF146, CTNNBIP1, STX8, DNAJC12, BOK, TGFBR3, ADGRL3, SNPH, DUSP11, PGM2, TARS3, SLC38A4, IFITM3, NFASC, TAMALIN, ZNF644, KIFC1, PCDHA13, MSC,
MAPK11, CFAP54, B9D2, MMP24, TMEM231, SHC3, CD300H, MEST, RPL34, EXO5, PRRT1, C1orf116, CFB, ACTR10, UBALD1, UTP14A, NAGK, MIOS, PIGW, IARS2, UNC45B, VPS9D1, CDH20, ENSG00000258529, CCP110,
MMP17, ZCWPW2, SLC6A11, SAMHD1, CCDC186, NEXMIF, KLF15, UBR2, RAD51C, CEP112, CCDC51, ARPC4-TTLL3, WIPF3, METTL25, TMEM256, GPKOW, MAP10, RPIA, P4HA1, THAP4, ACBD6, KIF20B, KRT17, SMN1, SLC12A5,
NKAPD1, NRXN3, INO80B-WBP1, KCNH1, TIE1, MAP3K8, PRDX2, MTUS1, PSD4, SPATC1L, ZNF283, KATNA1, PPARD, ENSG00000290146, NR2E1, FYB1, PSMC5, CXXC5, RTN1, GUCY1A1, EIF2AK3, ENSG00000256566, CRBN, SMOC1, HES6,
PDZD4, ZNF304, IFT38, SAMM50, CSF1R, RNASEH2A, ZBED8L, ZBTB8A, AMDHD2, CYP4F8, DCAF11, ZNF17, FAAP24, CREG2, ASAP3, TMEM230, PAX5, ZFY, ADAM33, NR4A2, SSBP3, GALR3, PTPRN2, NKD1, SELENOF,
TRIM3, PSMA1, CAPN1, DPEP3, UGCG, RESF1, DERA, CNTN2, SCN1A, CACNG8, AIFM3, MRFAP1L1, GYS1, PCDHGB4, PDCD2L, COL15A1, PRMT9, NGFR, IFI35, ZNF654, KLHL13, STX1B, SUCLG2, TMEM50B, ATP8A2,
APOO, COL21A1, ENSG00000258064, OPLAH, ENSG00000255432, RGS16, FAM162A, TTC13, ENSG00000261832, FDPS, RNASEH1, ENSG00000257767, PLA2G7, VPS33B, ENSG00000285064, FGD5, NAMPT, DALRD3, SEZ6, FUS, ATAD1, ATP1A2, AP1B1, ATRNL1, FBXO22,
CNDP1, CR1, SCGB2A2, VPS54, DOCK7, EMILIN1, HAUS6, PCDHGA2, PTGR1, RGS19, PDGFC, CD44, C15orf61, PLIN2, ZC3HAV1L, UBQLNL, GNAO1, MBTD1, ANGPTL2, SEMA5B, HDHD2, CTIF, RASAL1, INTS8, PSMD1,
STMN2, PRKG2, ITSN1, SLC8A2, GNPAT, AS3MT, PCYOX1, GORASP1, GLIPR1, KIAA2013, HNRNPD, NR6A1, UBXN11, MFSD2A, CCDC102A, GALK1, PCM1, FARS2, ENSG00000259171, NUDT21, MRPL28, LRFN2, AP1AR, SETMAR, NME5,
RNF14, CDK11A, PNLIPRP1, PLIN5, AKR1B1, IFTAP, D2HGDH, SMIM48, PRKAA2, ERAL1, DUSP7, XK, ARHGAP20, NACAD, SEMA4F, NET1, RECQL, RCL1, SYTL2, RBM18, DBT, FAM221A, XXYLT1, CHCHD6, PTPRN,
ANKRD46, TTLL11, LNX2, ENSG00000283765, PKMYT1, CNOT2, GATB, ADAM8, GALNT15, ENSG00000289747, RIPOR3, KLHL25, TNFRSF10A, GPBP1, CLCN4, DCLRE1C, CS, ADO, ENSG00000255639, NDUFB6, DPF3, SATL1, IL15RA, ZNF662, CHRM1,
GALNT14, GAPVD1, PIGU, MAP3K15, NTAN1, DNM3, MKRN2, UVRAG, ST18, USP13, NLRP3, DUOX2, UTY, SPAG16, GLRB, TRMT44, USP32, CIB2, INTS6L, ADAM9, AFF3, APEX2, RNF182, UBAC1, PHYH,
TMPO, FKBP15, ITM2A, DPP10, SNAP29, TMEM178A, IKBKG, PLS1, TBC1D17, FAT3, WNT9A, COA5, TNR, RUNX2, C5AR2, OSCAR, SCARB2, ENSG00000286001, PDZD2, GIT2, UGDH, CFDP1, PHF6, SNRPD1, SLC16A4,
GABRG1, PNMT, MSH6, DES, ENSG00000283321, ESR1, KCNQ2, WBP4, POLR3H, KLK2, BCL2L15, PCDHGA1, PRKD2, A4GNT, PCDHGB2, ENSG00000264058, ITCH, DYNC1LI1, CLIC1, ZFTA, PDE4DIP, LRRN2, RGPD3, IDH3G, BBS10,
TAGLN3, CEP95, LOC128092250, EML2, TM9SF2, BRWD3, ADAMTS12, ACADS, USP3, ZNF736, CHN1, MARK1, GNG4, DUOX1, LRRC4B, ERCC8, GPR137, CUL3, LRP6, GALNT16, CCNB2, RNF214, RMND5B, WASHC2C, PRKCB,
ANKRD42, ENSG00000288637, FOXN3, ZNF25, NBAS, LHX6, MSRA, PSMB7, DAAM2, NSUN7, EPB41L5, NME7, OSTM1, PER3, TP53INP2, KIF7, ATG2B, SPATA20, SYNDIG1, MAN2C1, CORO1A, FEZF2, DRC4, PIGK, RAI14,
NDUFV1, MAD1L1, EIF4A1, CCDC169, AP5M1, CMTR2, EXOSC5, HEPACAM, PGGT1B, TWSG1, WDR91, ENSG00000269590, ARHGAP11B, VTCN1, SSR2, PSMB9, MMP16, ANKZF1, EEF1AKMT2, ACOT4, ERV3-1, TADA2A, CCT2, SERPINB9, MMRN2,
PTPRM, ENSG00000266202, NRCAM, PARP2, LRCH2, IVD, MRPS21, ABCA9, NIPA1, DPM2, HSPA1L, EIF2S1, UNC13B, GALR1, CPLANE1, NLRC5, CCDC177, TBC1D8B, SYT2, CDK19, TRAF1, ATG4C, RAB31, ABCB8, CACNA1H,
H3C8, FBLN2, E2F8, SCN5A, SRSF7, ZSCAN18, CDH2, GRHL1, GUCY1A2, ZSWIM6, METRNL, MARK3, PNMA6F, XRCC4, GPC6, CBFA2T2, SLC25A15, PTPN6, JMJD4, OIT3, TRAPPC12, TADA1, TNFRSF10B, CEP89, PLA2G12A,
ENSG00000285932, KIF26B, PAWR, ABCB6, ENSG00000273217, MACROD1, MICU2, ANXA5, RAB37, GALNT4, PRSS1, ZNF548, PRRC2B, ZNF624, CISD1, CCDC22, KDELR3, ENSG00000256514, GPSM2, SEPHS2, DOK3, IRX3, SLC2A10, USP47, NID2,
H2BC12, ZNF846, DIAPH2, UBE2QL1, GPIHBP1, PALS1, TMEM47, GSAP, DDN, GPR139, ENPP2, SQOR, PIEZO2, SLX9, SRP9, TTC12, CYP2W1, SYS1-DBNDD2, RAD1, LY6K, PRKCH, RASSF1, NDUFV2, ZCCHC12, IMPA1,
CES1, CABP7, THRB, TNFSF13B, NCOA6, ENSG00000281593, FBXO25, GPR65, SHLD1, CEBPG, ENSG00000273088, SMIM3, DCDC2, ZNF428, ZMPSTE24, USP19, GLUD2, PLXNB1, PCOLCE, HS3ST3B1, PPP1R9A, ANAPC16, MCPH1, GLT8D1, SLC43A1,
BCO2, CALHM1, SYT10, RPS6KB2, RECQL5, NOD1, NSMAF, SOX21, SUSD4, BCAS4, CST6, CSE1L, SERBP1, CREB3L1, SLC4A1, NEK10, BCAS2, DCAF13, PTPRR, VPS13A, ENSG00000257390, ANKS1A, ASB14, AARD, ADAMTS7,
CGRRF1, PRKAR1B, FGG, GPHRA, ZNF41, WDR47, TATDN2, PCDHGA8, ENSG00000285991, RTN2, RTN4IP1, CENPW, HIF1A, FAHD2A, SHISAL2B, CAPN12, HSPA12B, GPR173, STXBP5L, SNAPC1, FAM107B, AVPI1, SERP2, P2RX7, GUF1,
ENSG00000285082, WDR1, GIMAP4, MUC6, SALL4, RETREG1, EMC8, TTC39B, NKX2-5, CLPP, NEK5, MICALL1, PDCD6-AHRR, PROM1, ENSG00000261732, PCDHGC4, NELL1, INVS, OTOGL, GRHPR, ENSG00000288053, ZSWIM9, MGAT3, CELA3A, PREX2,
MT3, BPIFB2, PCDHGA12, SLC4A3, CENPK, NAP1L2, TOLLIP, CWC27, NKAIN2, MSH5-SAPCD1, LRRC61, ENSG00000256349, ROMO1, C14orf132, ENSG00000288520, CCDC124, TLNRD1, CRACR2B, LOC128031835, GABRA5, LRG1, GABRB1, PNLIP, VSTM2A, GABRB2,
TSPAN7, SYNJ2, FBLIM1, AKT2, KIAA1328, ACAA2, IHH, TBC1D32, GPR158, PPAN, MYBPC1, MCF2L2, HGSNAT, MLH3, EGFL6, ADGRV1, COL5A1, FBXW4, LUM, ZHX2, ZC3H13, ATP11B, ZNF763, NDOR1, CD55,
GATA4, LYL1, SLITRK2, MECOM, MSH4, FAM167B, RARB, DCAF4L2, KIN, LYPD6B, BUD31, PLAAT5, SLC25A6, ENSG00000273025, SLC41A1, SLC6A7, GPD1L, CD163, ELAPOR1, ENSG00000286192, SERPINI1, S1PR5, MOB3C, LSG1, ARHGAP42,
FZD4, CZIB, PLEKHN1, C14orf180, TCAP, PYCARD, VPS26A, KCNQ3, FAR2, DENND6B, FAM193A, AK7, TRIM8, TARBP1, LRRC73, NECTIN4, SPG7, SKA2, ENSG00000258539, ENDOD1, IGFALS, TGFA, POLD2, RTL9, MRM1,
ZNF177, ST8SIA3, RPS10-NUDT3, LMOD1, IL1RAP, PCP4L1, ENSG00000269403, CAP2, MCOLN3, SLC46A2, SLC7A8, ABT1, DHX40, GABBR2, PFKFB4, SLC16A10, DPYD, ZNF251, ITSN2, RBM4B, GPNMB, RHOQ, UBAP1L, DEAF1, DRP2,
HBA2, PTPN9, ADGRE2, CCDC28A, CBX1, ZFYVE21, XIRP1, PKD2, CEMIP, MBLAC2, SHROOM2, APOA5, HTT, EPCAM, ADRA1B, GPR88, PGK1, CCDC181, ACYP2, TANGO2, SPAG1, MPLKIP, RPF2, XBP1, SYNPR,
RNF170, SASH1, TIGD5, SSTR2, NDRG4, FUT9, ENGASE, LDLRAD3, ASB2, MYO16, CDK5R2, ENSG00000284952, NES, RALY, CXCL12, ENSG00000285589, SATB1, FGF20, HPS6, PIGA, ADAMTS3, DNAJC27, DDX11, C6orf89, KLHL1,
EBF3, GALNT18, FAAP100, MACROD2, ARPC4, H2BC7, RMI1, SLITRK5, MSANTD3, SNCB, RGS4, FOLR2, DNAJC2, ATP6V0C, ART4, ADCYAP1, PHKA2, ZBTB46, OPCML, ZNF572, TDRD1, EDN1, SNAI2, ACOX3, WWC2,
PAAF1, GPC4, CORO1B, DSN1, TSHZ1, SNX17, ENSG00000256861, PXYLP1, SIRAL2, FUBP1, RGPD4, GRM7, PPHLN1, ENSG00000289690, FUT8, CR1L, MYO5C, LOXL1, SCRN3, SIRPB2, NCBP1, SMIM15, ATP6V0A2, ALDH1B1, RBM17,
ELMOD1, DIO2, SEC31A, ENSG00000268173, TMEM164, ARHGEF28, PACRGL, SIL1, STK36, ATG4A, MGAT5, UBE2F-SCLY, DET1, ERCC1, GJD2, DERL2, DPH5, SLC1A4, AGPAT4, TRAPPC14, FKBP9, ADAT2, RAPGEF4, PKNOX2, MAP2K6,
PLAC8, COMTD1, CCDC15, KLHL20, ZNF3, DLGAP3, TRIL, NEIL1, TCEA1, CYP26A1, IKBKE, SERTAD3, SPIRE1, ALPL, GSTZ1, CITED1, PARP8, ASPRV1, CHL1, TCEANC, GPR52, NIPSNAP2, SRSF10, PRR5, TRPC4,
CNOT7, WIF1, ENSG00000100101, LRRTM4, CADPS, MATN1, GPR135, TAF12, DHRS4L2, GRIN2A, C8orf44-SGK3, CACNB4, PRR22, DOCK2, ETV5, TLCD5, POMGNT1, AMDHD1, SLC15A3, SLC22A4, COL4A6, HAPLN4, RAB9A, ACTR3, LANCL3,
RNGTT, MISO1, FNDC4, NOP53, H4C9, SNAPC3, COX7A2, DLGAP4, LACC1, PRKAB1, WDHD1, ZBTB45, PCOLCE2, FLYWCH2, SKA3, CILP2, ENSG00000263620, NOS2, C6orf136, DUS2, SLC16A9, PCDHA6, VAV3, CASD1, PCID2,
DELE1, PBLD, ASB13, LEMD2, A2M, ENSG00000250424, CFL2, GSKIP, HSPB3, HOOK1, RBBP5, MAOB, SMC1B, DNAJC15, HOXD1, TKTL1, WDR31, USP4, GRB7, ZNF676, FANCB, SFMBT2, ANKS4B, PPOX, ATN1,
RPGR, USP48, CNRIP1, ABCD4, FUBP3, NEU1, PI4KA, NECAB1, CMTM6, PCSK9, NSMCE2, RTKN, RXFP3, ARSJ, DIS3L2, PRPF3, TMEM143, TRPM5, UBP1, PCDHGB3, IL6, ENSG00000284969, CNTNAP4, SIX1, ACD,
ANK1, C19orf44, DIS3L, CFAP20DC, MATN2, DNPH1, LINGO2, RANBP3L, LRRC45, CCSER1, SYNJ2BP, PPP1R13B, TDRD3, ASPG, TH, SOD2, GOLM2, DUSP19, FSTL5, HYAL2, CERS6, YIPF1, TMEM126A, DCAF17, DDX60,
ZNF581, VTN, PGAP2, PCDHGC5, LMX1B, CAMK2A, GLRA3, OTUD1, CADPS2, CDKN3, ASPN, SUN1, HEATR5A, RCCD1, MATK, TUBA4A, APOD, WBP2, ENSG00000255872, WDFY3, DCTN3, URI1, REXO2, CDK11B, CLMP,
AQP4, IFT70A, MUL1, ABCA8, ST8SIA2, JPH4, IGBP1, NUP35, FGD6, HNRNPC, ENSG00000291239, KCNMB4, MYO9A, USP36, PSMA3, LYPD6, PLBD1, GJB6, AKR1C2, KRTAP2-4, PGP, KIF13B, ENSG00000288564, MYOM2, ENSG00000289791,
CTU2, FAIM2, ZNF835, GGT1, FXN, BTBD10, SLCO5A1, ALDOA, SLC7A10, CCL26, CPB1, POU6F2, CXCL14, CPN2, KDM5A, INTS14, HSD11B2, AFAP1, ABCB1, RAB26, STX7, CSTA, ITGA6, SIGLEC10, CBR4,
FOXG1, SAMD4A, SYNPO2, HBB, HIGD1A, SIAE, ABHD6, CHMP5, CCSAP, UNC13D, KREMEN2, B3GAT1, SH2B3, ACSL6, ENSG00000286165, LRRC40, TOX3, IFIH1, SHANK2, CARS1, MAT1A, SOS2, CDCA7, TMEM65, APRT,
MIF, ZBTB16, CNTN4, LYPD3, LZIC, EMP3, EPHA10, CSF3, CCNO, CFAP410, H2BC13, ARPIN-AP3S2, ARHGAP19, RXRG, FOXO4, CNR1, SMC6, ZNF699, GTF2H4, PNRC2, BLOC1S5-TXNDC5, TP53BP1, PEX5L, COIL, TMX1,
FHL5, AK1, BLOC1S2, SLC6A12, EBF4, C1QL4, COL2A1, LOC122526780, AASS, ZNF530, RBM24, LIPT1, CYB5R5, CDKN2A, DNALI1, HABP4, RGPD6, ILKAP, MLXIPL, TET2, TUBGCP3, SCG2, MYH7, LRRC14B, SOX9,
PTGS1, CDK14, PLXNA3, TFAP2E, XTBD1, ASXL3, TMEM131L, ENSG00000285897, SC5D, DHRS7, MAGEH1, ENSG00000285130, PARP4, TXNL1, SELPLG, SYNE4, CD109, ACTRT3, GPR6, HSD3B7, CFAP47, ENSG00000261582, CEP78, PLEKHG1, SLC2A4RG,
MARCHF1, SPOCK1, RPS6KL1, ITGA9, NSL1, MAP1A, FLRT1, ICA1, SMARCA2, SNX24, FAT4, CNFN, VPS35, PPM1H, CSMD2, YBX3, YY1AP1, ORC2, SLC38A11, SENP6, CKMT2, ENSG00000197991, SPOCK3, MAGED4B, PPT2-EGFL8,
CRTC1, CRCP, DDX31, ELMO3, ADM, NFYB, AGAP2, SLC13A5, SEPTIN5, MAGEE2, BMPR2, DCX, ARHGAP26, FOXP1, SLC35F1, HMOX1, NUFIP1, NPAS2, TOP3A, INPP5K, WDR89, VPS16, C2CD4C, SLCO3A1, MICAL2,
BAD, PRKRIP1, SACK1B, NAA35, ENSG00000262304, PSMD14, PRKACB, RBM14-RBM4, RAD51D, TBL2, FOXF2, IRGQ, KIF15, ADGRF1, AHI1, SERAC1, LRRTM2, OSCP1, PCSK1N, PACS2, FBLL1, IDI1, SYT13, PLAAT3, TAX1BP3,
EHHADH, DKK3, APBB1, TMEM121, SEMA5A, ASPA, COG3, DPY19L1, GPR3, POU2AF3, HLA-F, LRFN1, KCTD21, ENSG00000258461, DTD1, KCNH5, ENSG00000284989, CAVIN2, DAAM1, CENPP, IGSF21, H4C6, GPATCH11, PLEKHA2, CNNM1,
ALOX5AP, TLCD3A, DNAH2, ARHGAP33, PHTF1, ZNF253, RAB4B-EGLN2, DNAJB2, EFNB3, CADM4, HTR1A, DORIP1, INTS9, SLC60A1, ENSG00000260371, SUDS3, SRD5A1, ASPDH, TFAM, C19orf47, FLII, PIK3R2, P2RX5, GALNT9, STOX1,
TRIM24, DEDD2, CHRNA2, GRM4, DGKD, ZNF704, SERPING1, ACAT2, PWWP3A, VSTM4, GET1, ENSG00000282034, ACKR3, PDE3A, TRIM33, ZFP82, AGK, HIPK4, RFC3, RSPH3, ASCC1, RORB, C16orf89, VPS26B, F5,
MPV17L2, PHF21B, COL20A1, MPP7, EIPR1, DNMT3A, KLF14, NAT9, ARFIP1, HOXC5, GTPBP8, SNX10, PLPPR4, ZNF442, EPHA4, IGF2BP1, ITIH5, IFT56, SH3PXD2A, CTSB, MFSD6, THUMPD2, HMGN4, RASA3, PCSK2,
PARG, MGAT5B, C6, SMARCD1, GPRIN2, CACNA1E, NLGN1, OSBPL6, CHRNA5, ZNF331, MCM9, DIRAS1, NANS, IGFBP1, HSCB, VWA5A, ENSG00000290315, GLUD1, ELFN1, PFDN1, NR4A3, CPA4, TMC8, RNF167, ING4,
SCN2A, DYNC1I2, RBM39, SPOPL, UGP2, MYOM1, NOL3, ENSG00000289758, SNW1, ACAT1, SAMD12, RBM46, NT5DC3, SARS1, AC025283.2, CYP2J2, SLC25A40, PEX3, CRIPT, ENSG00000262526, EDNRB, NEURL1, SORCS2, NTSR2, TMX2-CTNND1,
CCDC137, LRRC26, RNF228, SAAL1, TNFRSF11B, MAG, COL12A1, LIMS2, SCAF11, IFT22, ATP5MF-PTCD1, HACL1, ZNF154, RCHY1, TLK2, ENSG00000260537, MAP3K6, NOVA1, COPS2, NR2F1, ENSG00000266076, TRAPPC9, RNF144A, RIMS4, PCDHGB1,
HAUS7, RGS12, COQ3, PPP4R4, CD79B, GARNL3, KRIT1, SRBD1, FLOT1, RIC8B, ZWILCH, LRRC25, RANGRF, MICA, RBM15, GGT5, NRARP, CAPN3, NCOA7, IL33R, ZZEF1, NDFIP2, TFF3, H3C2, NPB,
DCAF4, ARL4A, ENSG00000274944, IREB2, PIAS3, SELENOT, ARHGAP9, SHANK1, KAT2A, SDK2, GPALPP1, PSD2, TRADD, PCDHAC1

Targets supported by HITS-CLIP, Luciferase Reporter Assay (4):
- FGF7 (fibroblast growth factor 7)
- MN1 (MN1 proto-oncogene, transcriptional regulator)
- RET (ret proto-oncogene)
- WNT3A (Wnt family member 3A)

Targets supported by HITS-CLIP, Luciferase Reporter Assay, PAR-CLIP (6):
- CLCN3 (Cl-/H+ antiporter 3)
- DMTF1 (cyclin D binding myb like transcription factor 1)
- HMGA1 (high mobility group AT-hook 1)
